Catel Manzke syndrome
Xenopus tropicalis, Alliance of Genome Resources disease annotations

A bone disease that is characterized by the Pierre Robin anomaly, which comprises cleft palate, glossoptosis, and micrognathia, and a unique form of bilateral hyperphalangy in which there is an accessory bone inserted between the second metacarpal and its corresponding proximal phalanx, resulting in radial deviation of the index finger and that has material basis in homozygous or compound heterozygous mutation in the TGDS gene on chromosome 13q32.

Identifier: DOID:0081122
Synonyms: CATMANS; hyperphalangy-clinodactyly of index finger with Pierre Robin syndrome; Index Finger Anomaly With Pierre Robin Syndrome; MICROGNATHIA DIGITAL SYNDROME; Palatodigital syndrome, Catel-Manzke type; Pierre Robin syndrome with hyperphalangy and clinodactyly
Parent terms: is a bone disease; is a Weissenbacher-Zweymuller syndrome; is a Congenital Hand Deformities
Evidence codes: IEA electronic annotation

Associated genes (1):
- tgds (TDP-glucose 4,6-dehydratase): implicated via orthology, IEA based on TGDS (Hsa), Tgds (Mmu)
